GO term: aminoacyl-tRNA ligase activity
Species: Xenopus laevis
Database: Gene Ontology annotations
Description: Catalysis of the formation of aminoacyl-tRNA from ATP, amino acid, and tRNA with the release of diphosphate and AMP.
Identifier: GO:0004812
Synonyms: aminoacyl-tRNA synthetase activity
Parent terms: is a ligase activity, forming carbon-oxygen bonds; is a catalytic activity, acting on a tRNA
Child terms with annotated genes: alanine-tRNA ligase activity (2); arginine-tRNA ligase activity (3); aspartate-tRNA ligase activity (2); asparagine-tRNA ligase activity (3); cysteine-tRNA ligase activity (2); glutamate-tRNA ligase activity (4); glutamine-tRNA ligase activity (1); glycine-tRNA ligase activity (2); histidine-tRNA ligase activity (2); isoleucine-tRNA ligase activity (3); leucine-tRNA ligase activity (2); lysine-tRNA ligase activity (2); methionine-tRNA ligase activity (3); phenylalanine-tRNA ligase activity (5); proline-tRNA ligase activity (3); serine-tRNA ligase activity (3); threonine-tRNA ligase activity (1); tryptophan-tRNA ligase activity (4); tyrosine-tRNA ligase activity (2); valine-tRNA ligase activity (2); glutamate-tRNA(Gln) ligase activity (2)
Aspect: molecular function
Evidence codes: IEA electronic annotation

Genes annotated directly: enables, IEA (47):
- aars2.L (alanyl-tRNA synthetase 2, mitochondrial L homeolog)
- aarsd1.L (alanyl-tRNA synthetase domain containing 1 L homeolog)
- cars1.S (cysteinyl-tRNA synthetase 1 S homeolog)
- cars2.L (cysteinyl-tRNA synthetase 2, mitochondrial L homeolog)
- dalrd3.L (DALR anticodon binding domain containing 3 L homeolog)
- dars1.L (aspartyl-tRNA synthetase 1 L homeolog)
- dars1.S (aspartyl-tRNA synthetase 1 S homeolog)
- dars2.L (aspartyl-tRNA synthetase 2, mitochondrial L homeolog)
- ears2.L (glutamyl-tRNA synthetase 2, mitochondrial L homeolog)
- ears2.S (glutamyl-tRNA synthetase 2, mitochondrial S homeolog)
- eprs1.L (glutamyl-prolyl-tRNA synthetase 1 L homeolog)
- eprs1.S (glutamyl-prolyl-tRNA synthetase 1 S homeolog)
- fars2.L (phenylalanyl-tRNA synthetase 2, mitochondrial L homeolog)
- farsa.L (phenylalanyl-tRNA synthetase subunit alpha L homeolog)
- farsa.S (phenylalanyl-tRNA synthetase subunit alpha S homeolog)
- gars1.L (glycyl-tRNA synthetase 1 L homeolog)
- gars1.S (glycyl-tRNA synthetase 1 S homeolog)
- hars2.L (histidyl-tRNA synthetase 2 L homeolog)
- iars1.L (isoleucyl-tRNA synthetase 1 L homeolog)
- iars1.S (isoleucyl-tRNA synthetase 1 S homeolog)
- iars2.L (isoleucyl-tRNA synthetase 2, mitochondrial L homeolog)
- kars1.L (lysyl-tRNA synthetase 1 L homeolog)
- kars1.S (lysyl-tRNA synthetase 1 S homeolog)
- lars1.L (leucyl-tRNA synthetase 1 L homeolog)
- lars2.L (leucyl-tRNA synthetase 2 L homeolog)
- mars1.L (methionyl-tRNA synthetase 1 L homeolog)
- mars1.S (methionyl-tRNA synthetase 1 S homeolog)
- mars2.L (methionyl-tRNA synthetase 2, mitochondrial L homeolog)
- nars1.L (asparaginyl-tRNA synthetase 1 L homeolog)
- nars1.S (asparaginyl-tRNA synthetase 1 S homeolog)
- nars2.S (asparaginyl-tRNA synthetase 2, mitochondrial S homeolog)
- pars2.L (prolyl-tRNA synthetase 2, mitochondrial L homeolog)
- qars1.L (glutaminyl-tRNA synthetase 1 L homeolog)
- rars1.S (arginyl-tRNA synthetase 1 S homeolog)
- rars2.S (arginyl-tRNA synthetase 2, mitochondrial S homeolog)
- sars1.L (seryl-tRNA synthetase 1 L homeolog)
- sars1.S (seryl-tRNA synthetase 1 S homeolog)
- sars2.L (seryl-tRNA synthetase 2, mitochondrial L homeolog)
- tars1.L (threonyl-tRNA synthetase 1 L homeolog)
- vars1.S (valyl-tRNA synthetase 1 S homeolog)
- vars2.L (valyl-tRNA synthetase 2, mitochondrial L homeolog)
- wars1.L (tryptophanyl-tRNA synthetase 1 L homeolog)
- wars1.S (tryptophanyl-tRNA synthetase 1 S homeolog)
- wars2.L (tryptophanyl tRNA synthetase 2, mitochondrial L homeolog)
- wars2.S (tryptophanyl tRNA synthetase 2, mitochondrial S homeolog)
- yars1.L (tyrosyl-tRNA synthetase 1 L homeolog)
- yars1.S (tyrosyl-tRNA synthetase 1 S homeolog)

Further genes annotated to more specific terms (3):
farsb.L hars1.L lrrc47.L
